Beukes hip dysplasia
Xenopus laevis, Alliance of Genome Resources disease annotations

An osteochondrodysplasia that is characterized by bilateral dysmorphism of the proximal femur resulting in severe progressive degenerative osteoarthritis of the hip joint in early adulthood that has material basis in heterozygous mutation in UFSP2 on chromosome 4q35.1.

Identifier: DOID:0111367
Synonyms: Beukes familial hip dysplasia; BFHD; BHD; Cilliers-Beighton syndrome; Hip Dysplasia, Beukes Type; premature degenerative osteoarthropathy of hip
Parent terms: is a autosomal dominant disease; is a osteochondrodysplasia; is a Congenital Hip Dislocation
Evidence codes: IEA electronic annotation

Associated genes (1):
- ufsp2.L (UFM1-specific peptidase 2 L homeolog): implicated via orthology, IEA based on UFSP2 (Hsa)
